GOMF_CALCIUM_DIACYLGLYCEROL_DEPENDENT_SERINE_THREONINE_KINASE_ACTIVITY
Homo sapiens, MSigDB 2026.2.Hs, GO molecular function

calcium,diacylglycerol-dependent serine/threonine kinase activity

Exact source: GO:0004698

Members (6):
- PRKCA (protein kinase C alpha)
- PRKCB (protein kinase C beta)
- PRKCD (protein kinase C delta)
- PRKCE (protein kinase C epsilon)
- PRKCG (protein kinase C gamma)
- PRKCZ (protein kinase C zeta)
